Organism: Mus musculus
Source: Gene Ontology annotations
Aspect: molecular function
Evidence codes: IEA electronic annotation

Genes annotated directly (1):
- Csf2 (colony stimulating factor 2 (granulocyte-macrophage)): enables, IEA

GO term: granulocyte macrophage colony-stimulating factor receptor binding
Binding to a granulocyte macrophage colony-stimulating factor receptor.
Identifier: GO:0005129
Synonyms: GM-CSF receptor binding; granulocyte macrophage colony stimulating factor receptor binding
Parent terms: is a cytokine receptor binding; is a growth factor receptor binding
